Organism: Homo sapiens
Source: CellMarker 2.0
Tissue: Liver
Condition: normal

Marker genes (4):
- gpmb: review (PMID 34515137)
- TREM2 (triggering receptor expressed on myeloid cells 2): review (PMID 34515137)
- CD63 (CD63 molecule): review (PMID 34515137)
- CD9 (CD9 molecule): review (PMID 34515137)

Cell type: Lipid-associated macrophage(LAM), Liver
Papers: The Role of Innate Immune Cells in Nonalcoholic Fatty Liver Disease. Journal of innate immunity 2021 (PMID 34515137)
